abnormal gastric chief cell morphology
Mus musculus, Mouse Genome Informatics, Mammalian Phenotype annotations of single-gene genotypes

any structural anomaly of the pepsinogen producing epithelial cells that are clustered at the base of the gastric gland

Identifier: MP:0004140
Synonyms: abnormal chief cell of stomach morphology; abnormal gastric zymogenic cell morphology; abnormal peptic cell morphology; abnormal zymogenic cell of stomach morphology
Parent terms: is a abnormal gastric gland morphology

Genes whose perturbation gives this phenotype (19):
- Agr2 (anterior gradient 2): Agr2<tm1.1Lex>/Agr2<tm1.1Lex> PMID:23209296
- Atp4a (ATPase, H+/K+ exchanging, gastric, alpha polypeptide): Atp4a<tm1Ges>/Atp4a<tm1Ges> PMID:10764766
- Atp4b (ATPase, H+/K+ exchanging, beta polypeptide): Atp4b<tm1Ird>/Atp4b<tm1Ird> PMID:10464136
- Bhlha15 (basic helix-loop-helix family, member a15): Bhlha15<tm1Skz>/Bhlha15<tm1Skz> PMID:15003629
- Ccpg1 (cell cycle progression 1): Ccpg1<tm1a(EUCOMM)Hmgu>/Ccpg1<tm1a(EUCOMM)Hmgu> PMID:29290589
- Cldn18 (claudin 18): Cldn18<tm1Lex>/Cldn18<tm1Lex> PMID:23299504
- Fgf10 (fibroblast growth factor 10): Fgf10<tm1Ska>/Fgf10<tm1Ska> PMID:11062007
- Foxl1 (forkhead box L1): Foxl1<tm1Hfk>/Foxl1<tm1Hfk> PMID:11162636
- Gast (gastrin): Gast<tm1Tcw>/Gast<tm1Tcw> PMID:9287997
- Hrh2 (histamine receptor H2): Hrh2<tm1Yfks>/Hrh2<tm1Yfks> PMID:12729842
- Kcne2 (potassium voltage-gated channel, Isk-related subfamily, gene 2): Kcne2<tm1a(EUCOMM)Wtsi>/Kcne2<tm1a(EUCOMM)Wtsi> PMID:25127743
- Kcnq1 (potassium voltage-gated channel, subfamily Q, member 1): Kcnq1<tm1Apf>/Kcnq1<tm1Apf> PMID:11120752
- Ocln (occludin): Ocln<tm2Sts>/Ocln<tm2Sts> PMID:11102513; Ocln<Gt(ROSA)39Tshi>/Ocln<Gt(ROSA)39Tshi> PMID:16679411; Ocln<tm1Tshi>/Ocln<tm1Tshi> PMID:16679411
- Runx3 (runt related transcription factor 3): Runx3<tm1Yg>/Runx3<tm1Yg> PMID:15514019
- Slc26a9 (solute carrier family 26, member 9): Slc26a9<tm1Sole>/Slc26a9<tm1Sole> PMID:19004773
- Slc4a2 (solute carrier family 4 (anion exchanger), member 2): Slc4a2<tm1Ges>/Slc4a2<tm1Ges> PMID:15123620
- Slc9a4 (solute carrier family 9 (sodium/hydrogen exchanger), member 4): Slc9a4<tm1Ges>/Slc9a4<tm1Ges> PMID:15684419
- Smad1 (SMAD family member 1): Smad1<tm2Sor>/Smad1<tm2Sor> PMID:15198985
- Snx10 (sorting nexin 10): Snx10<tm1a(EUCOMM)Raba>/Snx10<tm1a(EUCOMM)Raba> PMID:25811986
